Relations of Homo sapiens INPP5F in MSigDB transcription factor motif sets, through Pathway Commons

INPP5F has its expression controlled by ELF1; ESR1; ESRRA; MAZ; PRRX2; SPI1; STAT5A; STAT5B; STAT6; ZEB1.